Organism: Xenopus laevis
Source: Gene Ontology annotations
Aspect: biological process
Evidence codes: ISA sequence alignment

Genes annotated directly (1):
- fkbp1a.L (FKBP prolyl isomerase 1A L homeolog): acts upstream of or within, ISA PMID:11341768

GO term: positive regulation of protein binding
Any process that activates or increases the frequency, rate or extent of protein binding.
Identifier: GO:0032092
Synonyms: up regulation of protein binding; up-regulation of protein binding; upregulation of protein binding
Parent terms: is a regulation of protein binding; is a positive regulation of binding
